Organism: Homo sapiens
Source: Rat Genome Database disease ontology annotations
Further genes annotated only to more specific terms: 1465
Evidence codes: EXP inferred from experiment; IAGP association of genotype and phenotype; ISO sequence orthology

Genes annotated directly (65):
- ABAT (4-aminobutyrate aminotransferase): ISO PMID:10375453
- ACTA2 (actin alpha 2, smooth muscle): EXP from CTD PMID:19458120
- ADNP (activity dependent neuroprotector homeobox): ISO PMID:18414890
- ADORA1 (adenosine A1 receptor): EXP from CTD PMID:18950269
- ADORA3 (adenosine A3 receptor): EXP from CTD PMID:7774659
- AKT2 (AKT serine/threonine kinase 2): ISO PMID:19084003
- ANGPT2 (angiopoietin 2): ISO PMID:19672036
- ANXA1 (annexin A1): ISO PMID:17653046
- ARID1B (AT-rich interaction domain 1B): ISO PMID:14633620
- ATG5 (autophagy related 5): ISO PMID:25435100
- AVP (arginine vasopressin): EXP from CTD PMID:10440088
- BAX (BCL2 associated X, apoptosis regulator): EXP from CTD PMID:15172883
- BECN1 (beclin 1): ISO PMID:25435100
- CALCA (calcitonin related polypeptide alpha): ISO PMID:21181115
- CCL2 (C-C motif chemokine ligand 2): IAGP PMID:15308783
- CD68 (CD68 molecule): EXP from CTD PMID:19458120
- CKM (creatine kinase, M-type): EXP from CTD PMID:21912612
- CP (ceruloplasmin): EXP from CTD PMID:15668637
- CRHR2 (corticotropin releasing hormone receptor 2): ISO PMID:19429103
- CX3CL1 (C-X3-C motif chemokine ligand 1): ISO PMID:18006432
- CXCL10 (C-X-C motif chemokine ligand 10): ISO PMID:16709871
- CXCL12 (C-X-C motif chemokine ligand 12): EXP from CTD PMID:18227068
- CXCR3 (C-X-C motif chemokine receptor 3): EXP from CTD PMID:12517959
- CYCS (cytochrome c, somatic): EXP from CTD PMID:15172883
- DLL4 (delta like canonical Notch ligand 4): ISO PMID:25834117 | ameliorates, ISO PMID:22252294
- EGR1 (early growth response 1): EXP from CTD PMID:12468449
- FLT1 (fms related receptor tyrosine kinase 1): ISO PMID:17823371
- GJA1 (gap junction protein alpha 1): ISO PMID:24728265
- GJB2 (gap junction protein beta 2): ISO PMID:24728265
- HMOX1 (heme oxygenase 1): EXP from CTD PMID:15036356
- HTR1B (5-hydroxytryptamine receptor 1B): ISO PMID:12393100
- IL18 (interleukin 18): ISO PMID:21289055
- IL6 (interleukin 6): EXP from CTD PMID:18091701
- ITGAV (integrin subunit alpha V): ISO PMID:15956135
- LIPC (lipase C, hepatic type): ISO PMID:1918876
- LONP1 (lon peptidase 1, mitochondrial): ISO PMID:12082077
- MAP1LC3A (microtubule associated protein 1 light chain 3 alpha): ISO PMID:25435100
- MAPK9 (mitogen-activated protein kinase 9): EXP from CTD PMID:19667931
- MMP14 (matrix metallopeptidase 14): ISO PMID:16077081
- MMP2 (matrix metallopeptidase 2): ISO PMID:12842442
- MMP9 (matrix metallopeptidase 9): ISO PMID:15047130
- MTHFR (methylenetetrahydrofolate reductase): susceptibility, IAGP PMID:17719079
- MUC13 (mucin 13, cell surface associated): ISO PMID:22768227
- MUC2 (mucin 2, oligomeric mucus/gel-forming): ISO PMID:22768227
- NOS3 (nitric oxide synthase 3): EXP from CTD PMID:15036356
- OXT (oxytocin/neurophysin I prepropeptide): EXP from CTD PMID:10440088
- PCNA (proliferating cell nuclear antigen): EXP from CTD PMID:19458120
- PLAU (plasminogen activator, urokinase): EXP from CTD PMID:15557913; ISO PMID:17653104
- PPARG (peroxisome proliferator activated receptor gamma): EXP from CTD PMID:12468449
- PRKCA (protein kinase C alpha): ISO PMID:17700073
- PTGES (prostaglandin E synthase): ISO PMID:12431630
- PTK2 (protein tyrosine kinase 2): ISO PMID:17620366
- RAF1 (Raf-1 proto-oncogene, serine/threonine kinase): ISO PMID:16172266
- REN (renin): EXP from CTD PMID:3915608
- S100A4 (S100 calcium binding protein A4): EXP from CTD PMID:19458120
- SELP (selectin P): ISO PMID:21885854
- SERPINH1 (serpin family H member 1): EXP from CTD PMID:19458120
- SF1 (splicing factor 1): ISO PMID:10103072
- SOD1 (superoxide dismutase 1): EXP from CTD PMID:10698074
- SOD2 (superoxide dismutase 2): EXP from CTD PMID:11328670
- SST (somatostatin): EXP from CTD PMID:18624922
- THBD (thrombomodulin): ISO PMID:19461288
- TNFRSF1A (TNF receptor superfamily member 1A): ISO PMID:14970118
- TP53 (tumor protein p53): EXP from CTD PMID:15172883; ISO PMID:18337831
- XDH (xanthine dehydrogenase): EXP from CTD PMID:22688000

Disease: ischemia
A vascular disease that is characterized by a restriction in blood supply to tissues.
Identifier: DOID:326
Synonyms: ischemias
Parent terms: is a vascular disease; is a Pathologic Processes
Child terms with annotated genes: limb ischemia (23); retinal ischemia (8); brain ischemia (652); compartment syndrome (2); Reperfusion Injury (839); Intestinal Ischemia (47); Renal Ischemia (3); No-Reflow Phenomenon (3); Infarction (5); Gastric Ischemia (2); Myocardial Ischemia (969)
